Organism: Homo sapiens
Source: ChEA3 tissue library, all tissues
Content: genes co-expressed with the factor in samples of this tissue

Co-expressed genes (300):
ZIK1, RNLS, AC008850.3, WRN, HFE, ZNF135, ZCWPW2, MSANTD4, SEPTIN14P2, CCSER1, NIPA1, TRIQK, ZCCHC10, RNFT2, TRIM73, SH2D3A, UBE2Q2P16, OLA1P3, ZBTB8B, AP006285.1, AP006285.2, GPR119, EIF4E, FTLP10, MLLT10P1,
ZNF665, SON, EIF4EP2, CCDC150, PCNX4, RP11-33B1.1, NUGGC, TCF23, ENAM, ADAM29, SSR1, GPBP1, RPL31P52, CCDC38, SSBP2, RO60, ZUP1, C2orf81, MPV17L, ZNF470, ZNF670-ZNF695, ZNF273, HMGCLL1, CLNK, GABPB2,
ZNF793, FBXO3, AC156455.2, AL023806.1, MISO1, ZNF891, ZNF322, RP1-76C18.1, ZNF761, RP11-307A17.2, LINC02210, ZNF442, TMEM170A, IZUMO2, SLC29A4, TMEM267, SIRAL1, N4BP2L2, LHFPL5, STXBP4, OPRD1, AC097523.3, CYB5R5, MCF2L2, RP11-10O17.1,
RP4-635E18.9, LYRM7, CTC-281F24.3, PCDHA9, ZNF714, NANOGP1, FBXO48, CARS2, HELB, DMRTC1, ADRA1A, ZNF382, ZCCHC7, C2orf92, FAM221A, ENPP6, PDXDC2P, ZNF785, SPATA1, ZNF121, AL078584.1, ZNF253, RP11-566K19.12, DHFR2, ZNF91,
CRLF3, C2CD4A, PAAF1, NPAP1, BTBD10P1, PCDHGA8, AC016727.3, ZNF876P, CFAP299, ASB3, POU5F2, PTBP2, ZNF667, WHAMMP3, ZNF587, RP11-226E21.4, AGO3, PRKY, KCNMB2, KCNA7, ACOT11, ZNF486, ZNF850, ODAPH, C2orf68,
CFL1P1, MDM4, DCAF13, RSPH3, ZNF814, C17orf75, BLTP1, RP5-1000K24.2, GPATCH11, FAM74A4, XRCC2, GGNBP1, MRPL42, UBE2B, DNAJC24, CIBAR1P2, CABP4, MAGI2, NBDY, PCDHA4, BTBD7, CATSPERB, CATSPERG, XPNPEP3, IMMP1L,
SCAI, BAZ2B, RP11-81A1.3, ATP6V0A2, ORC4, FOXL2NB, ZNF124, ZNF280D, RP11-382D8.5, TMEM236, ZIK1P1, SLC30A8, ZNF350, PDZD7, RP11-646I6.3, ADAMTSL3, ODCP, GTPBP8, RP11-347C12.3, USP9YP3, SRP9, ZBTB25, AP4S1, C12orf76, STRC,
MPHOSPH9, SUCLA2, TSPAN10, ZNF431, ARHGAP28, FTH1P22, SHE, METTL6, AC005176.2, ZBTB37, RP11-555K12.1, AC008565.1, ASPA, RP11-252A24.2, ZNF713, MTND4P30, RP11-1016B18.1, ZNF43, ARL17B, DPH6, TMEM105, FSIP2, PKD1L2, PDE6A, CAGE1,
ANKRD44, HRH4, MARVELD3, ZNF738, ZNF527, MOB1B, DYNLT3, CCDC122, PPP5D1P, ZNF519, PKD2L2, RAD51D, DOCK8-AS1, LRTOMT, RP11-244E17.1, TAF8, FRG1HP, IDO2, USHBP1, HINFP, RPAIN, ZNF726, ARGLU1, GMEB1, CTB-167G5.6,
ZNF626, ATP6AP1L, RIC3, ZNF568, TTC34, RP11-9J18.1, OR7D2, ZNF8, ZNF37BP, KCNMB1, BEAN1, RP11-153M7.3, CATSPER2, ZNF230, ZFP14, PTGES3L, SFXN2, BCAS4, LPAR6, SPACA7, SERF1A, AC016712.1, METTL8, MBD5, ZNF675,
INTU, EFCAB3, HTN1, POLR3F, ZNF544, KIR3DX1, ZNF551, RP11-551L14.4, ZNF737, AC110926.4, TMPRSS11BNL, ZC3H14, IPO5P1, AC005281.1, EPC1, ZNF556, PRIMPOL, CRYBB2P1, CTD-2547L16.3, C18orf54, GLB1L3, RRN3P1, RAD51C, ZNF426, TRMT10B,
TSLIG3C, MORN3, RPS6KL1, CEP135, ANKRD10, RPS6KA5, ZNF397, MGA, PIGP, AFG2A, GTF2IRD2P1, ZSCAN30, ZDHHC15, PLEKHD1, C7orf25, RP11-58E21.1, FAM228B, GSG1, TIGD1, ZNF286B, NACAP7, MORF4L1, ZNF99, SLC60A2, SLC26A8

Transcription factor: ZNF141 (zinc finger protein 141)
